Organism: Homo sapiens
Source: Alliance of Genome Resources disease annotations
Evidence codes: IAGP association of genotype and phenotype; IEA electronic annotation

Associated genes (1):
- LMNB1 (lamin B1): implicated via orthology, IEA based on Lmnb1 (Mmu) | implicated, IAGP PMID:16951681

Disease: typical adult-onset autosomal dominant demyelinating leukodystrophy
An adult onset demyelinating leukodystrophy characterized by autonomic abnormalities, pyramidal and cerebellar dysfunction, and symmetric demyelination of the CNS, presenting in the fourth or fifth decade of life, and that has material basis in a heterozygous tandem genomic duplication on chromosome 5q23 that results in an extra copy of the lamin B1 gene (LMNB1), but also alters regulatory sequences that affect expression of other genes.
Identifier: DOID:0060785
Synonyms: ADLD; adult-onset autosomal dominant demyelinating leukodystrophy; adult-onset autosomal dominant leukodystrophy; adult-onset leukodystrophy; autosomal-dominant or late-onset type Pelizaeus-Merzbacher disease; multiple sclerosis-like disorder
Parent terms: is a autosomal dominant disease; is a adult onset demyelinating leukodystrophy
